Organism: Mus musculus
Source: MSigDB 2026.2.Mm, Mammalian Phenotype Ontology

Members (1310):
1700010I14Rik, 1700028K03Rik, 1700052I22Rik, 1700102P08Rik, 4930447C04Rik, 4930451I11Rik, 4930463O16Rik, 4930590J08Rik, AA467197, Abca1, Abcg5, Abcg8, Abhd10, Abhd16a, Ace, Acox1, Acrbp, Acsbg1, Actl7a, Actl7b, Actrt1, Actrt3, Ada, Adad1, Adad2,
Adam1a, Adam2, Adam24, Adam3, Adam5, Adam7, Adamts15, Adamts2, Adamtsl2, Adcy10, Adcy3, Adgb, Adgrg1, Adgrg2, Adipor2, Adora2b, Adra1b, Adrm1, Aff1, Aff4, Agbl5, Agfg1, Ago4, Agpat1, Agpat3,
Agps, Agtpbp1, Ahr, Aimp1, Aire, Ak7, Ak9, Akap12, Akap3, Akap4, Akap9, Aktip, Alk, Alkbh5, Amh, Amhr2, Ank, Ankrd31, Ano5, Ap1g1, Ap3d1, Apaf1, Apob, Aqp7, Ar,
Arhgdia, Arhgef15, Arid1b, Arid5b, Arl2bp, Arl6, Armc12, Armc2, Armc3, Arrdc5, Arsa, Asb17, Ash1l, Aspm, Asz1, Atat1, Atcay, Atf4, Atf7ip2, Atm, Atn1, Atp10a, Atp13a3, Atp1a4, Atp2b4,
Atp6ap2, Atp7a, Atp8b3, Atxn7, AU040320, Axdnd1, B4galnt1, B4galt1, Bag5, Bard1, Bax, Baz1a, Bbip1, Bbof1, Bbox1, Bbs1, Bbs2, Bbs4, Bbs7, Bcl2l1, Bcl2l2, Bcl6, Bcorl1, Bdnf, Bend2,
Best1, Bicral, Bmal1, Bmi1, Bmp8a, Bmp8b, Bmyc, Boll, Borcs7, Brca1, Brca2, Brd7, Brdt, Brme1, Brwd1, Bscl2, Bsg, Btbd18, Btrc, Bub1, Bub1b, Bud31, Bzw1, C2cd6, Cabcoco1,
Cabs1, Cabyr, Cacna1a, Cacna2d2, Cacnb4, Cacng2, Cadm1, Calr3, Camk4, Camsap3, Capza3, Car2, Catip, Catsper1, Catsper2, Catsper3, Catsper4, Catsperd, Catsperz, Cbfa2t2, Cbx3, Cby1, Cby3, Ccdc136, Ccdc146,
Ccdc157, Ccdc159, Ccdc178, Ccdc180, Ccdc181, Ccdc183, Ccdc188, Ccdc191, Ccdc28a, Ccdc34, Ccdc38, Ccdc40, Ccdc42, Ccdc62, Ccdc63, Ccdc87, Ccer1, Ccin, Ccna1, Ccnb1ip1, Ccne2, Ccnt2, Ccnyl1, Cct6b, Cd59b,
Cdc14a, Cdc14b, Cdc34, Cdk16, Cdk2, Cdk4, Cdk5rap2, Cdkn1b, Cdkn2a, Cdkn2d, Cdo1, Cds1, Celf1, Celf3, Celsr1, Cep126, Cep128, Cep131, Cep19, Cep250, Cep290, Cep295, Cep41, Cep63, Cep68,
Cep70, Cep78, Ces5a, Cetn1, Cfap119, Cfap157, Cfap206, Cfap43, Cfap44, Cfap45, Cfap47, Cfap52, Cfap53, Cfap54, Cfap57, Cfap58, Cfap61, Cfap65, Cfap69, Cfap70, Cfap91, Cfap97d1, Cftr, Cga, Chd5,
Chd7, Chdh, Chrna7, Chst10, Chsy3, Chtf18, Cib1, Cib4, Cibar1, Cimap3, Cit, CK137956, Cks2, Clcn1, Clcn2, Clcn3, Cldn11, Clgn, Clip1, Clpp, Clxn, Cmtm4, Cnbd2, Cnih4, Cnot7,
Cnpy4, Cnr1, Cntd1, Cntln, Cntnap1, Cntrob, Cops7a, Cox6b2, Cox7b2, Cpe, Cpeb1, Cplx1, Creld2, Crem, Crisp1, Crisp2, Crisp4, Crtc1, Cry1, Csf1, Csf1r, Csl, Csnk2a2, Cst3, Cst8,
Cstf2t, Ct55, Ctcfl, Ctnna2, Cul4a, Cux1, Cyct, Cylc1, Cyp17a1, Cyp19a1, Cyp26b1, Cyrib, D1Pas1, Dab1, Dazap1, Dazl, Dcaf17, Dcaf8, Dcst1, Dcst2, Dcun1d1, Dcx, Ddhd1, Ddo, Ddr2,
Ddx19b, Ddx25, Ddx4, Defb20, Derl2, Dgka, Dhcr24, Dhh, Dido1, Dkkl1, Dlec1, Dmc1, Dmd, Dmrt1, Dmrtb1, Dmrtc2, Dnaaf5, Dnaaf6rt, Dnah1, Dnah10, Dnah17, Dnah2, Dnah3, Dnah8, Dnai3,
Dnai4, Dnai7, Dnaja1, Dnali1, Dnd1, Dnhd1, Dnmt3c, Dnmt3l, Dpcd, Dpy19l1, Dpy19l2, Drc1, Drc7, Dusp7, Dync1h1, Dync1li2, Dynlrb2, Dynlt2a1, Dynlt2b, Dzip1, E2f4, Eaf2, Ebf2, Efcab5, Efcab9,
Efna5, Efnb2, Egr1, Egr4, Ehd1, Ehd4, Eif2s3y, Eif4g3, Eif4h, Elac2, Elapor1, Elk1, Elmo1, Elovl2, Emc10, En1, Endog, Enkur, Eno4, Enpp1, Entpd5, Epb41l2, Epha4, Ephb6, Eqtn,
Esr1, Esr2, Etv4, Etv5, Evx2, Ewsr1, Exd1, Exo1, Eya4, Ezh1, Fads2, Faf1, Fam149b, Fam170a, Fam209, Fam227b, Fam50b, Fam91a1, Fanca, Fancb, Fancc, Fance, Fancg, Fanci, Fancl,
Fancm, Far1, Fasl, Fbxo22, Fbxo24, Fbxo38, Fbxo43, Fbxo47, Fbxo7, Fer1l5, Fgfr3, Fhl5, Fkbp4, Fkbp6, Fmn1, Fndc3a, Fndc9, Foxa3, Foxi1, Foxn1, Foxo4, Foxp3, Foxs1, Frey1, Fshb,
Fshr, Fsip1, Fsip2, Fus, Fut1, Fyn, Fzd4, Gabrb3, Gabrg2, Gal, Gal3st1, Galnt3, Galntl5, Gamt, Gapdhs, Garin1a, Garin1b, Garin2, Garin3, Garin5a, Garin5b, Gas2l1, Gas2l2, Gatm, Gba2,
Gcgr, Gdf5, Gdf7, Gga1, Ggnbp1, Ggnbp2, Ggt1, Gh, Ghr, Ghrhr, Gja1, Gk2, Glipr1l1, Glra1, Glrb, Gm38999, Gm773, Gmcl1, Gmnc, Gnl1, Gnpat, Gnrh1, Gnrhr, Golga2, Golga3,
Gopc, Gorasp2, Gpat2, Gpx4, Gpx5, Gria3, Grid2, Grin1, Grm1, Grm7, Grn, Gsk3a, Gsx1, Gt(ROSA)26Sor, Gtf2a1, Gtf2i, Gtsf1, Guf1, Gusb, Gykl1, H1f7, H2al2a, H2bl1, H3f3a, H3f3b,
H3f4, Hadh, Hbs1l, Hddc3, Hectd3, Helq, Henmt1, Herc1, Herc2, Herc4, Hfm1, Hip1, Hipk4, Hjv, Hmga1, Hmga2, Hmgb2, Hoatz, Hook1, Hormad1, Hormad2, Hoxa10, Hoxa11, Hoxa13, Hoxb13,
Hoxd10, Hoxd11, Hoxd13, Hsd17b14, Hsd17b3, Hsd17b4, Hsdl2, Hsf2, Hsf2bp, Hsf5, Hsfy2, Hsp90aa1, Hspa2, Hspa4, Hspa4l, Hspbp1, Htr3a, Hydin, Ica1l, Ide, Idh3b, Ido1, Ift56, Ift70a1, Ift74,
Iftap, Igf2r, Igsf11, Il18rap, Il2rb, Il3, Immp2l, Ing2, Inha, Inpp5b, Insl3, Insl5, Insl6, Ip6k1, Iqcc, Iqcf1, Iqcg, Iqch, Iqcn, Iqub, Irgc, Irs2, Itpripl1, Ivl, Izumo1,
Izumo3, Jade1, Jam3, Jkamp, Jund, Kash5, Katnal1, Katnal2, Katnb1, Kbtbd2, Kcng4, Kcnj6, Kcnn2, Kcnu1, Kctd13, Kctd19, Kdm3a, Kdm4d, Khdrbs1, Kif18a, Kif1c, Kif6, Kif9, Kiss1r, Kit,
Kitl, Klhl10, Kmt2c, Kmt2e, Knstrn, Kpna2, Kpna4, Kpna6, L1cam, L2hgdh, Lancl1, Large1, Lbr, Lca5l, Lcn8, Lcn9, Ldhc, Lep, Lepr, Lfng, Lgals3, Lgr4, Lhb, Lhcgr, Lhfpl2,
Lhx3, Lhx9, Limk2, Lin28a, Lipe, Lkaaear1, Llcfc1, Lmna, Lmtk2, Lmx1a, Lnpk, Lpin1, Lrguk, Lrig3, Lrp8, Lrrc23, Lrrc46, Lrrc52, Lrrc56, Lrrc71, Lrrcc1, Lrriq1, Lsr, Lum, Ly6k,
Lypd4, Lztfl1, M1ap, Mab21l1, Mad2l2, Mael, Mafb, Magel2, Mak, Man2a2, Map2, Map3k4, Map7, Mapk6, Mapk8ip2, Marchf6, Marf1, Mast4, Maz, Mcidas, Mcm8, Mcm9, Mcmdc2, Mcph1, Mdc1,
Mecom, Mecp2, Mefv, Mei1, Mei4, Meig1, Meikin, Meiob, Meioc, Meiosin, Mettl13, Mettl5, Mex3b, Mfge8, Mfsd14a, Mfsd6l, Mgat2, Mir202, Mir9-3, Misfa, Mitf, Mkks, Mkrn2, Mlh1, Mlh3,
Mlx, Mlxipl, Mmel1, Mmrn1, Mns1, Morc1, Morc2b, Morn2, Mov10l1, Mpst, Mpz, Mrnip, Mroh9, Msh4, Msh5, Mtm1, Mtmr14, Mybl1, Mycbpap, Myo7a, Naa11, Nacc1, Nanos2, Nanos3, Ncoa2,
Ncoa5, Ncoa6, Ndc1, Ndrg3, Ndufa13, Nectin2, Nectin3, Nek1, Nell2, Neurl1a, Nexmif, Nf1, Nfe2l2, Nfia, Nhlh2, Nicol1, Nkapl, Nkd1, Nkx2-1, Nkx2-2, Nkx3-1, Nos1, Nos3, Notch3, Npc1,
Npepps, Nphp1, Nphp4, Npr2, Nr0b1, Nr0b2, Nr1d1, Nr1h3, Nr2c2, Nr5a1, Nsmf, Nsun2, Nsun7, Nup210l, Nutm1, Nutm2, Nxf2, Nxph1, Oaz3, Oca2, Ocln, Odad2, Odf1, Odf2, Odf4,
Ogdhl, Ophn1, Oprm1, Or4m1, Orai1, Osbp2, Otc, Otx2, Ovch2, Ovol1, P2rx1, Pacrg, Pafah1b1, Pafah1b2, Paip1, Paip2, Pank2, Papolb, Parp11, Parp6, Pate4, Patz1, Pax8, Pcm1, Pcsk4,
Pcyt1b, Pdcl2, Pdilt, Pea15a, Pfdn5, Pfn3, Pfn4, Pgap1, Pgap6, Pgk2, Pgm3, Phf13, Phf7, Pi4k2a, Pias2, Pick1, Pik3cb, Pin1, Pip5k1a, Pip5k1b, Pithd1, Piwil1, Piwil2, Piwil4, Pkhd1,
Pla2g10, Pla2g2c, Pla2g3, Pla2g6, Plag1, Plcb1, Plcb2, Plcd4, Plcz1, Pld6, Pldi, Plekha1, Plekha5, Plin2, Plp1, Pltp, Pmfbp1, Pmis2, Pmp22, Pms2, Pnldc1, Poc1a, Poc1b, Pold3, Polg,
Pomgnt1, Pomk, Pot1b, Pou2af3, Pou5f2, Ppargc1a, Ppm1d, Ppp1cc, Ppp1r13l, Ppp2r1b, Ppp3cc, Ppp3r2, Ppp4r1, Pramel1, Pramel12, Pramel13, Prdm14, Prdm9, Prdx4, Primpol, Prkaca, Prkar1a, Prkcq, Prkg1, Prkra,
Prl3c1, Prlr, Prm1, Prm2, Prm3, Prnd, Prnp, Prop1, Prr19, Prss21, Prss37, Prss50, Prss54, Prss55, Prss59, Psip1, Psma8, Psme4, Pspc1, Ptch1, Ptdss2, Ptger2, Pth2, Ptp4a2, Ptpn14,
Pum1, Qki, Qrich2, Rabl2, Rad18, Rad21, Rad21l, Rad23b, Rad50, Rad51ap2, Rad51c, Ranbp1, Ranbp9, Rapgef6, Rara, Rarg, Rbm5, Rbmxl2, Rbp4, Rec114, Rec8, Redic1, Reep6, Relb, Reln,
Resf1, Ret, Rfwd3, Rfx2, Rfx8, Rhcg, Rhobtb2, Rhox13, Rimbp3, Rimklb, Riok3, Rln1, Rnase9, Rnf133, Rnf138, Rnf168, Rnf17, Rnf212, Rnf216, Rnf41, Rnf8, Ropn1, Ror2, Rorb, Ros1,
Rpl10l, Rpl39l, Rplp1, Rps21, Rsph1, Rsph6a, Runx1t1, Rxfp1, Rxfp2, Rxrb, S1pr3, Safb, Samd4, Sanbr, Sbf1, Scai, Scaper, Scara5, Sccpdh, Scmh1, Scml2, Scrib, Scube1, Sdccag8, Sec23ip,
Selenop, Semg1, Septin10, Septin12, Septin4, Serpina5, Serpinc1, Serpine2, Setx, Sgms1, Sgo2a, Sgpl1, Sh2b1, Sh3pxd2b, Sharpin, Shcbp1l, Shoc1, Siah1a, Sirt1, Sirt6, Six5, Six6, Slc12a2, Slc14a1, Slc19a2,
Slc22a14, Slc25a28, Slc25a31, Slc25a42, Slc26a4, Slc26a8, Slc2a8, Slc30a7, Slc33a1, Slc35c1, Slc35g3, Slc4a2, Slc9a1, Slc9a3, Slc9a8, Slc9c1, Slirp, Slx4, Smap2, Smarcad1, Smc1b, Smcp, Smpd1, Smpd4, Sms,
Snai2, Sohlh1, Sohlh2, Sox14, Sox2, Sox3, Sox30, Sox8, Sp4, Spa17, Spaca1, Spaca4, Spaca6, Spag11a, Spag16, Spag17, Spag4, Spag6l, Spag9, Spam1, Spast, Spata16, Spata2, Spata20, Spata22,
Spata33, Spata46, Spata6, Spatc1l, Spdya, Spef2, Spem1, Spem2, Spesp1, Spidr, Spink2, Spmap2, Spmip10, Spo11, Spocd1, Spout1, Sppl2c, Sptbn4, Ssh2, Ssmem1, Stag3, Stam, Stap1, Stat5a, Stk11,
Stk33, Stk36, Stoml2, Strbp, Stx2, Styx, Styxl1, Sulf2, Sult1e1, Sun1, Sun3, Sun5, Swsap1, Syce1, Syce2, Syce3, Sycp1, Sycp2, Sycp3, Sypl1, Sytl1, T, Taf4b, Taf7l, Tafazzin,
Taldo1, Tarbp2, Tas1r1, Tasp1, Tbc1d20, Tbc1d21, Tbc1d8, Tbccd1, Tbpl1, Tbx3, Tcam1, Tcfl5, Tcte1, Tdrd1, Tdrd12, Tdrd5, Tdrd6, Tdrd7, Tdrd9, Tdrkh, Tdrp, Teddm1a, Tekt2, Tekt3, Tekt4,
Tent5a, Tent5c, Tent5d, Terb1, Terb2, Terc, Tert, Teshl, Tesmin, Tex101, Tex12, Tex14, Tex15, Tex19.1, Tex38, Tex44, Tex46, Tex50, Tg, Tgfb2, Tgm4, Thra, Thumpd1, Tial1, Tle4,
Tlr6, Tmc5, Tmc7, Tmem203, Tmem209, Tmem217, Tmem225, Tmem232, Tmem249, Tmem60, Tmem81, Tmem95, Tmf1, Tmprss12, Tmprss2, Tnf, Tnp1, Tnp2, Tnrc6b, Topaz1, Tpgs1, Tpgs2, Tppp2, Tpst2, Tpte,
Trappc2l, Trappc9, Trim36, Trim37, Trim41, Trim42, Trip13, Trp53, Trp73, Trpv6, Tsc22d3, Tsga10, Tsga8, Tshb, Tshr, Tsks, Tsn, Tsnaxip1, Tspyl5, Tssk2, Tssk3, Tssk4, Tssk6, Ttc21a, Ttc29,
Ttc6, Ttll1, Ttll5, Ttll9, Tubb4b, Tulp2, Tusc2, Txnrd3, Tyr, Tyrp1, Tysnd1, Ubb, Ube2b, Ube2g1, Ube2j1, Ube2j2, Ube2w, Ube3a, Ubl7, Ubn2, Ubr2, Unc5c, Upf3a, Upk1a, Usf2,
Usp1, Usp14, Usp17lc, Usp19, Usp2, Usp26, Usp42, Utp14b, Vangl2, Vasn, Vdac3, Vdr, Vgf, Vip, Vipr2, Vps13a, Vps13b, Vps54, Vrk1, Vsx2, Wdr11, Wdr48, Wdr62, Wfdc15a, Wfs1,
Wipf3, Wnt7a, Wsb2, Wt1, Wwc2, Wwox, Xdh, Xkr8, Xpa, Xpo4, Xrcc5, Ybx2, Ybx3, Ythdc2, Ythdf2, Zbtb16, Zc3hc1, Zcwpw1, Zdhhc19, Zeb1, Zfp105, Zfp148, Zfp296, Zfp318, Zfp384,
Zfp541, Zfp628, Zfy2, Zglp1, Zmym2, Zmym3, Zpbp, Zpbp2, Zscan21, Zswim7

Set: MP_ABNORMAL_MALE_REPRODUCTIVE_SYSTEM_PHYSIOLOGY
any functional anomaly of the male organs associated with producing offspring
Exact source: MP:0003698
